Organism: Mus musculus
Source: Alliance of Genome Resources curated wild-type expression
Aspect: anatomical structure

Genes expressed here (13):
- Hoxc10 (homeobox C10): (TS24, RNA in situ) PMID:22972626
- Rspo2 (R-spondin 2): (TS24, RNA in situ) PMID:22972626
- Tgfbi (transforming growth factor, beta induced): (TS24, RNA in situ) PMID:22972626
- Igfbp2 (insulin-like growth factor binding protein 2): (TS24, RT-PCR) PMID:24108661
- Nherf1 (NHERF family PDZ scaffold protein 1): (TS24, RT-PCR) PMID:24108661
- Tnc (tenascin C): (TS24, immunohistochemistry) PMID:22972626
- Hoxa11 (homeobox A11): (TS23, knock-in reporter) PMID:34010606
- Stc1 (stanniocalcin 1): (TS24, RT-PCR) PMID:24108661
- Sfrp2 (secreted frizzled-related protein 2): (TS24, RNA in situ) PMID:22972626
- Mmp14 (matrix metallopeptidase 14 (membrane-inserted)): (TS25, RNA in situ) PMID:9325265
- Timp2 (tissue inhibitor of metalloproteinase 2): (TS25, RNA in situ) PMID:9325265
- Egr1 (early growth response 1): (TS24, RT-PCR) PMID:24108661
- Scx (scleraxis scleraxis bHLH transcription factor): (TS24, knock-in reporter) PMID:34150754; (TS24, RNA in situ) PMID:12168674

Structure: cruciate ligament of knee
Identifier: EMAPA:38004
Parent terms: is a skeletal ligament; part of knee joint primordium; part of knee joint
